Organism: Mus musculus (genes given as human orthologs)
Source: Harmonizome dataset WikiPathways Pathways 2014
Set type: pathway

Genes (9):
- CRX (cone-rod homeobox)
- FIZ1 (FLT3 interacting zinc finger 1)
- KLF15 (KLF transcription factor 15)
- NEUROD1 (neuronal differentiation 1)
- NEUROD4 (neuronal differentiation 4)
- NRL (neural retina leucine zipper)
- PDE6A (phosphodiesterase 6A)
- RHO (rhodopsin)
- SP4 (Sp4 transcription factor)

Gene set: Neural retinal development(Mus musculus)
